muscular dystrophy-dystroglycanopathy type C8
Xenopus laevis, Alliance of Genome Resources disease annotations

A muscular dystrophy-dystroglycanopathy characterized by onset in childhood of a variable phrenotype that ranges from mild intellectual disability and gait abnormalities to asymptomatic that has material basis in homozygous or compound heterozygous mutation in the POMGNT2 gene on chromosome 3p22.1.

Identifier: DOID:0112382
Synonyms: Autosomal Recessive Limb-Girdle Muscular Dystrophy 24; Autosomal Recessive Limb-Girdle Muscular Dystrophy Type 24; LGMDR24; limb-girdle muscular dystrophy-dystroglycanopathy (type C8); MDDGC8; MUSCULAR DYSTROPHY-DYSTROGLYCANOPATHY (LIMB-GIRDLE), TYPE C, 8
Parent terms: is a autosomal recessive limb-girdle muscular dystrophy; is a muscular dystrophy-dystroglycanopathy
Evidence codes: IEA electronic annotation

Associated genes (1):
- pomgnt2.L (protein O-linked mannose N-acetylglucosaminyltransferase 2 (beta 1,4-) L homeolog): implicated via orthology, IEA based on POMGNT2 (Hsa)
